Organism: Drosophila melanogaster
Source: Alliance of Genome Resources disease annotations
Evidence codes: IEA electronic annotation

Associated genes (24):
- CtsL2 (Cathepsin L2): marker via orthology, IEA based on CTSS (Hsa)
- CtsL3 (Cathepsin L3): marker via orthology, IEA based on CTSS (Hsa)
- nec (necrotic): marker via orthology, IEA based on AGT (Hsa)
- pll (pelle): implicated via orthology, IEA based on IRAK1 (Hsa)
- Pvr (PDGF- and VEGF-receptor related): marker via orthology, IEA based on KDR (Hsa)
- Spn27A (Serpin 27A): marker via orthology, IEA based on AGT (Hsa)
- Spn28B (Serpin 28B): marker via orthology, IEA based on AGT (Hsa)
- Spn28Da (Serpin 28Da): marker via orthology, IEA based on AGT (Hsa)
- Spn28Db (Serpin 28Db): marker via orthology, IEA based on AGT (Hsa)
- Spn28F (Serpin 28F): marker via orthology, IEA based on AGT (Hsa)
- Spn31A (Serpin 31A): marker via orthology, IEA based on AGT (Hsa)
- Spn38F (Serpin 38F): marker via orthology, IEA based on AGT (Hsa)
- Spn42Dd (Serpin 42Dd): marker via orthology, IEA based on AGT (Hsa)
- Spn43Aa (Serpin 43Aa): marker via orthology, IEA based on AGT (Hsa)
- Spn47C (Serpin 47C): marker via orthology, IEA based on AGT (Hsa)
- Spn53F (Serpin 53F): marker via orthology, IEA based on AGT (Hsa)
- Spn55B (Serpin 55B): marker via orthology, IEA based on AGT (Hsa)
- Spn88Ea (Serpin 88Ea): marker via orthology, IEA based on AGT (Hsa)
- Spn88Eb (Serpin 88Eb): marker via orthology, IEA based on AGT (Hsa)
- stumps (stumps): implicated via orthology, IEA based on BANK1 (Hsa)
- Tehao (tehao): implicated via orthology, IEA based on TLR2 (Hsa)
- Tl (Toll): implicated via orthology, IEA based on TLR2 (Hsa)
- Toll-9 (Toll-9): implicated via orthology, IEA based on TLR2 (Hsa)
- Top2 (Topoisomerase 2): implicated via orthology, IEA based on TOP2A (Hsa)

Disease: diffuse scleroderma
A rapid onset form of SYSTEMIC SCLERODERMA with progressive widespread SKIN thickening over the arms, the legs and the trunk, resulting in stiffness and disability.
Identifier: DOID:1580
Synonyms: diffuse cutaneous systemic sclerosis; Diffuse Systemic Sclerosis; sudden onset scleroderma; sudden onset sclerodermas
Parent terms: is a systemic scleroderma
